Organism: Homo sapiens
Source: Enrichr library lncHUB lncRNA Co-Expression
Set type: genes whose expression correlates most with the named gene across public RNA-seq samples
Resource: https://amp.pharm.mssm.edu/lnchub/

Genes (100):
- SPIRE2 (spire type actin nucleation factor 2)
- CDC42EP5 (CDC42 effector protein 5)
- PRR15L (proline rich 15 like)
- ETHE1 (ETHE1 persulfide dioxygenase)
- MUC13 (mucin 13, cell surface associated)
- ACSL5 (acyl-CoA synthetase long chain family member 5)
- GALNT4 (polypeptide N-acetylgalactosaminyltransferase 4)
- TMEM45B (transmembrane protein 45B)
- COX19 (cytochrome c oxidase assembly factor COX19)
- ABHD17C (abhydrolase domain containing 17C, depalmitoylase)
- STPG4 (sperm-tail PG-rich repeat containing 4)
- TMEM54 (transmembrane protein 54)
- DNMBP (dynamin binding protein)
- MUC3A (mucin 3A, cell surface associated)
- BNIP5 (BCL2 interacting protein 5)
- GCNT3 (glucosaminyl (N-acetyl) transferase 3, mucin type)
- ANKS4B (ankyrin repeat and sterile alpha motif domain containing 4B)
- GPR35 (G protein-coupled receptor 35)
- TMC7 (transmembrane channel like 7)
- XK (X-linked Kx blood group antigen, Kell and VPS13A binding protein)
- PARP4 (poly(ADP-ribose) polymerase family member 4)
- FERMT1 (FERM domain containing kindlin 1)
- FUT5 (fucosyltransferase 5)
- FUT3 (fucosyltransferase 3 (Lewis blood group))
- PPP1R14D (protein phosphatase 1 regulatory inhibitor subunit 14D)
- CXCL3 (C-X-C motif chemokine ligand 3)
- EFNA2 (ephrin A2)
- MYO7B (myosin VIIB)
- PLEKHG6 (pleckstrin homology and RhoGEF domain containing G6)
- GSKIP (GSK3B interacting protein)
- GUCY2C (guanylate cyclase 2C)
- PTPRH (protein tyrosine phosphatase receptor type H)
- ANO9 (anoctamin 9)
- TSPAN8 (tetraspanin 8)
- POC1B-GALNT4 (POC1B-GALNT4 readthrough)
- LGALS4 (galectin 4)
- FUT4 (fucosyltransferase 4)
- PIP5K1B (phosphatidylinositol-4-phosphate 5-kinase type 1 beta)
- SPACA4 (sperm acrosome associated 4)
- CLDN7 (claudin 7)
- ELF3 (E74 like ETS transcription factor 3)
- TMC5 (transmembrane channel like 5)
- BCL2L15 (BCL2 like 15)
- BCL2L14 (BCL2 like 14)
- CAPN10 (calpain 10)
- CAPN5 (calpain 5)
- SMAGP (small cell adhesion glycoprotein)
- TNFRSF11A (TNF receptor superfamily member 11a)
- HEPH (hephaestin)
- GPA33 (glycoprotein A33)
- RIPK3 (receptor interacting serine/threonine kinase 3)
- ANKRD40CL (ANKRD40 C-terminal like)
- SRPK1 (SRSF protein kinase 1)
- ARHGAP27 (Rho GTPase activating protein 27)
- TJP3 (tight junction protein 3)
- PLS1 (plastin 1)
- PKP2 (plakophilin 2)
- PROSER1 (proline and serine rich 1)
- IL22RA1 (interleukin 22 receptor subunit alpha 1)
- VILL (villin like)
- CEACAM5 (CEA cell adhesion molecule 5)
- TMEM238L (transmembrane protein 238 like)
- ADAP1 (ArfGAP with dual PH domains 1)
- INAVA (innate immunity activator)
- EPS8L3 (EPS8 signaling adaptor L3)
- B3GNT3 (UDP-GlcNAc:betaGal beta-1,3-N-acetylglucosaminyltransferase 3)
- MISP (mitotic spindle positioning)
- HNF4G (hepatocyte nuclear factor 4 gamma)
- MTMR11 (myotubularin related protein 11)
- FAM3D (FAM3 metabolism regulating signaling molecule D)
- VIL1 (villin 1)
- CDX1 (caudal type homeobox 1)
- PRELID2 (PRELI domain containing 2)
- POF1B (POF1B actin binding protein)
- LHFPL5 (LHFPL tetraspan subfamily member 5)
- PDX1 (pancreatic and duodenal homeobox 1)
- TRABD2A (TraB domain containing 2A)
- FUT2 (fucosyltransferase 2 (H blood group))
- MST1R (macrophage stimulating 1 receptor)
- GPX2 (glutathione peroxidase 2)
- CDX2 (caudal type homeobox 2)
- CEACAM1 (CEA cell adhesion molecule 1)
- EPCAM (epithelial cell adhesion molecule)
- MYO1A (myosin IA)
- CALML4 (calmodulin like 4)
- CDH17 (cadherin 17)
- PTK6 (protein tyrosine kinase 6)
- TRIM15 (tripartite motif containing 15)
- PDSS1 (decaprenyl diphosphate synthase subunit 1)
- GMDS (GDP-mannose 4,6-dehydratase)
- LLGL2 (LLGL scribble cell polarity complex component 2)
- SACK1E (scaffolding CK1 anchoring protein E)
- MYH14 (myosin heavy chain 14)
- MCU (mitochondrial calcium uniporter)
- HNF4A (hepatocyte nuclear factor 4 alpha)
- TOR4A (torsin family 4 member A)
- SLC26A6 (solute carrier family 26 member 6)
- ATP10B (ATPase phospholipid transporting 10B (putative))
- KLF5 (KLF transcription factor 5)
- TRIM31 (tripartite motif containing 31)

Set: TRIM31-AS1
